Gene list: RPL27A
Species: Saccharomyces cerevisiae
Database: Enrichr library PPI Hub Proteins
Set type: proteins that physically interact with the named protein or belong to its complex
Resource: http://amp.pharm.mssm.edu/X2K

Genes (147):
PUS1, PCT1, CNN, MAP3K14, USNP, PSA1, RPL2A, MEC1, DED81, TAF13, BRX1, PRP8, CAB5, RPL18A, RRP5, PHO86, HMO1, CTK1, ATP1, KRE33, UBC7, RAD16, TAF1, DBP6, MAK21,
ZUO1, EDE1, GCN2, SCP160, AAC3, POR1, NOG1, CDC48, GCD11, SEC16, NOP7, ARF2, ILV2, PTA1, NOP2, LUC7, DBP10, KGD2, RLI1, SEC21, MDJ1, HMG1, SUMO1, SNF11, PIC2,
FUN12, RRP42, NUG1, NOP13, CHT9, CBF5, KAP123, HCA4, TYS1, URA7, EIF2C2, RAD23, ARD1, SRP68, RXT3, IFA38, SKI3, MIS1, NOP15, BUD22, ATG9, CGR1, APE2, BMS1, PIN4,
NIP7, RRP45, JJJ1, SDA1, EIF2C1, JON65AIV, GPT2, ADE3, SPB4, MED2, CCL1, CDC123, KGD1, IPP1, VTC1, CDC33, MFT1, POP2, ADH3, CTF3, ICE2, AMN1, SSF1, OLE1, CIA1,
ERP1, LPD1, RRP12, BNI1, SYS1, RPF2, HMG2, LSG1, BRF1, MSS116, CDC37, SBP1, RPS19A, ASC1, NOT3, PUF6, TOM71, GTF2F2, ABP140, ERD2, SSZ1, SKT5, GCD14, ELO3, CWC25,
BFR1, ACK1, COQ4, DL, NAM8, GAR1, GRB2, PWP2, EPAC, BUD14, IRR1, SUP35, BUD20, NOP4, ARX1, RRS1, SMX2, CIC1, SNL1, DBP8, YOR1, SWD1
